# MP:0008916 abnormal astrocyte physiology

Organism: Mus musculus
Source: Enrichr library MGI Mammalian Phenotype 2017
Set type: genes associated with a phenotype

Genes (17):
Apoe, Aqp4, Ccl3, Ccr5, Cntf, Cp, Drd2, Eif2b5, Fzd4, Grm3, Megf10, Ndrg2, Npc1, Phyh, Pla2g6, Plp1, Stip1
